Organism: Macaca mulatta
Source: Gene Ontology annotations
Aspect: molecular function
Evidence codes: IBA biological aspect of ancestor; IEA electronic annotation; ISS sequence or structural similarity

Genes annotated directly (1):
- HMGA2 (high mobility group AT-hook 2): enables, ISS

Genes annotated directly: enables, IEA (11):
A0A5F8AGQ0, A0A5F8AIS5, H2AZ1, HMGN1, HMGN2, HMGN3, HMGN4, HMGN5, MACROH2A1, RCC1, VRK1

Genes annotated directly: enables, IBA (10):
H1-0, H1-1, H1-10, H1-2, H1-3, H1-4, H1-5, H1-6, H1-7, H1-8

GO term: nucleosomal DNA binding
Binding to the DNA portion of a nucleosome.
Identifier: GO:0031492
Parent terms: is a chromatin DNA binding; is a nucleosome binding
